Organism: Mus musculus
Source: CellMarker 2.0
Tissue: Endothelium
Condition: normal

Marker genes (3):
- Nos3 (nitric oxide synthase 3, endothelial cell): reported as eNOS; experiment (PMID 34406379)
- VE-cadherin: experiment (PMID 34406379)
- Vwf (Von Willebrand factor): experiment (PMID 34406379)

Cell type: Vascular endothelial cell, Endothelium
Cell Ontology: CL:0000115
Papers: Ischemic tissue released microvesicles induce monocyte reprogramming and increase tissue repair by a tissue factor-dependent mechanism. Cardiovascular research 2021 (PMID 34406379)
